Gene list: ARHGEF7-IT1
Species: Homo sapiens
Database: Enrichr library lncHUB lncRNA Co-Expression
Set type: genes whose expression correlates most with the named gene across public RNA-seq samples
Resource: https://amp.pharm.mssm.edu/lnchub/

Genes (100):
ADAM22, ADGRB3, ADGRL3, AKAP11, APC, ARHGEF7, ARMCX4, BLTP1, CALCRL, CCDC144NL, CLASP2, CNTN3, CRMP1, CSRNP3, CTTNBP2, DCHS2, DENND5A, DENND5B, DNAJC18, DNM3, DOCK4, DOK6, FAM13C, FAT3, FAT4,
FBXW11, H2BC14, HCFC2, HIPK2, IL17RD, ITSN1, KIAA0232, KIAA0408, KIDINS220, KIF1B, KLF12, LIFR, MAML2, MAP2, MAPT, MBD5, MKLN1, MMP16, MPDZ, MTCL3, MTX3, MYO9A, NBEA, NCAM1, NCOA1,
NFIB, NOVA2, OPHN1, OR10D3, OR8B4, OR8B8, PAFAH1B1, PEAK1, PIK3C3, PJA2, PPM1L, PURA, PYGO1, QKI, RAP2A, RAPGEF2, RBSN, RNF180, RUFY3, SACS, SBF2, SCAPER, SERINC1, SETBP1, SIK2,
SNTG1, SPAG9, ST7, TAS2R31, TBCEL, TCF12, TCF4, TEX47, TMOD2, TRIM23, TSPYL4, TTBK2, TTC3, WDFY3, ZBTB20, ZEB1, ZFHX4, ZNF25, ZNF286A, ZNF462, ZNF483, ZNF510, ZNF532, ZNF555, ZSCAN23
